# lipid-A 4'-kinase activity

Organism: Arabidopsis thaliana
Source: Gene Ontology annotations
Aspect: molecular function
Evidence codes: IBA biological aspect of ancestor; IEA electronic annotation; IMP mutant phenotype

Catalysis of the reaction: a lipid A disaccharide + ATP = a lipid IVA + ADP + H+.

Genes annotated directly (1):
- LpxK (tetraacyldisaccharide 4'-kinase family protein): enables, IMP PMID:21709257; IEA; IBA

Identifier: GO:0009029
Parent terms: is a kinase activity; is a phosphotransferase activity, alcohol group as acceptor
